# monocarboxylic acid transmembrane transporter activity (GO:0008028)

Organism: Mus musculus
Source: miEAA, GO Annotations indirect mature

microRNAs (37):
- mmu-miR-129-5p
- mmu-miR-466b-3p
- mmu-miR-340-5p
- mmu-miR-466a-3p
- mmu-miR-384-5p
- mmu-miR-664-3p
- mmu-miR-1897-5p
- mmu-miR-362-3p
- mmu-miR-466d-3p
- mmu-miR-329-3p
- mmu-miR-26a-5p
- mmu-miR-466p-3p
- mmu-miR-433-3p
- mmu-miR-34b-5p
- mmu-miR-466m-3p
- mmu-miR-15a-5p
- mmu-miR-1b-5p
- mmu-miR-5129-5p
- mmu-miR-3065-5p
- mmu-miR-297b-3p
- mmu-miR-3073a-3p
- mmu-miR-30a-5p
- mmu-miR-466c-3p
- mmu-miR-466o-3p
- mmu-miR-30d-5p
- mmu-miR-491-5p
- mmu-miR-466f-3p
- mmu-miR-467g
- mmu-miR-30e-5p
- mmu-miR-30b-5p
- mmu-miR-466e-3p
- mmu-miR-1298-5p
- mmu-miR-466i-3p
- mmu-miR-9-5p
- mmu-miR-137-3p
- mmu-miR-654-3p
- mmu-miR-30c-5p
